Organism: Homo sapiens
Source: Human Phenotype Ontology gene annotations
Further genes annotated only to more specific terms: 732

Genes with this phenotype in their diseases (5):
- CLP1 (cleavage factor polyribonucleotide kinase subunit 1): Pontocerebellar hypoplasia type 10 (ORPHA:411493, frequent)
- ERMARD (ER membrane associated RNA degradation): 6q terminal deletion syndrome (ORPHA:75857, very frequent)
- NSDHL (NAD(P) dependent 3-beta-hydroxysteroid dehydrogenase NSDHL): CK syndrome (ORPHA:251383, very frequent)
- SON (SON DNA and RNA binding protein): ZTTK syndrome (ORPHA:500150, frequent)
- ZNF335 (zinc finger protein 335): Microcephalic primordial dwarfism due to ZNF335 deficiency (ORPHA:329228, very frequent)

Phenotype: Abnormal cerebral cortex morphology
Any structural abnormality of the cerebral cortex.
Identifier: HP:0002538
Synonyms: Abnormality of the cerebral cortex
Parent terms: is a Abnormal cerebral morphology
Child terms with annotated genes: Cerebral cortical atrophy (350); Small cerebral cortex (8); Abnormal cortical gyration (412); Cortical dysplasia (64); Cerebral cortex with spongiform changes (1); Thick cerebral cortex (12); Neuronal loss in the cerebral cortex (8); Hypoplasia of the frontal lobes (45); Cortical tubers (3); Abnormal temporal lobe morphology (1); Open operculum (6)
